abnormal sensory neuron morphology
Mus musculus, Mouse Genome Informatics, Mammalian Phenotype annotations of single-gene genotypes

any structural anomaly of cells that innervate an effector (muscle or glandular) tissue and are responsible for transmission of sensory impulses

Identifier: MP:0000965
Parent terms: is a abnormal somatic sensory system morphology; is a abnormal neuron morphology
Child terms with annotated genes: decreased sensory neuron number (186); abnormal sensory neuron innervation pattern (90); abnormal nociceptor morphology (2); abnormal chemoreceptor morphology (31); abnormal retina photoreceptor morphology (218); abnormal sympathetic neuron morphology (10); abnormal parasympathetic neuron morphology (3); abnormal proprioceptive neuron morphology (9); abnormal amacrine cell morphology (30); increased sensory neuron number (43); abnormal retina horizontal cell morphology (19); abnormal retina bipolar cell morphology (36); abnormal retina ganglion cell morphology (73); abnormal olfactory bulb interneuron morphology (7)
Further genes annotated only to more specific terms: 476

Genes whose perturbation gives this phenotype (16):
- Asic3 (acid-sensing ion channel 3): Asic3<tm1Pho>/Asic3<tm1Pho> PMID:19117938
- Bdnf (brain derived neurotrophic factor): Bdnf<tm1(Ntf3)Pern>/Bdnf<tm1(Ntf3)Pern> PMID:12620975
- Drgx (dorsal root ganglia homeobox): Drgx<tm1And>/Drgx<tm1And> PMID:11498051
- Dst (dystonin): Dst<Tg4>/Dst<Tg4> PMID:9581287; Dst<dt-27J>/Dst<dt-27J> PMID:9581287; Dst<Tg4>/Dst<Tg4> PMID:24381311; 1 more
- Erbb2 (erb-b2 receptor tyrosine kinase 2): Erbb2<tm7(Erbb2)Mul>/Erbb2<tm7(Erbb2)Mul> PMID:15496447
- Gars1 (glycyl-tRNA synthetase 1): Gars1<C201R>/Gars1<+> PMID:19470612
- Lgals1 (lectin, galactose binding, soluble 1): Lgals1<tm1Rob>/Lgals1<tm1Rob> PMID:15733626
- Nefh (neurofilament, heavy polypeptide): Nefh<tm1Dwc>/Nefh<tm1Dwc> PMID:9763429
- Ntf3 (neurotrophin 3): Ntf3<tm1(Bdnf)Tes>/Ntf3<tm1(Bdnf)Tes> PMID:11684666
- Olig2 (oligodendrocyte transcription factor 2): Olig2<tm1(cre/Esr1*)Htak>/Olig2<tm1(cre/Esr1*)Htak> PMID:22318233
- Prph (peripherin): Prph<tm1Jpj>/Prph<tm1Jpj> PMID:12065660
- Retreg1 (reticulophagy regulator 1): Retreg1<tm1.1Cahb>/Retreg1<tm1.1Cahb> PMID:26040720
- Runx3 (runt related transcription factor 3): Runx3<tm1Yg>/Runx3<tm1Yg> PMID:12093746
- Sh2d3c (SH2 domain containing 3C): Sh2d3c<tm1.1Ebp>/Sh2d3c<tm1.1Ebp> PMID:20881139
- Shc2 (SHC (Src homology 2 domain containing) transforming protein 2): Shc2<tm1Paw>/Shc2<tm1Paw> PMID:11163269
- Sox10 (SRY (sex determining region Y)-box 10): Sox10<Dom>/Sox10<Dom> PMID:11156606
